# abnormal temporalis muscle morphology

Organism: Mus musculus
Source: Mouse Genome Informatics, Mammalian Phenotype annotations of single-gene genotypes

any structural anomaly of the superior-most masticatory muscle whose action is closing the jaws; its posterior portion retracts the mandible

Genes whose perturbation gives this phenotype (2):
- Hoxb1 (homeobox B1): Hoxb1<tm1Mrc>/Hoxb1<tm1Mrc> PMID:8898234; Hoxb1<tm2Mrc>/Hoxb1<tm2Mrc> PMID:8898234
- Ighmbp2 (immunoglobulin mu DNA binding protein 2): Ighmbp2<nmd-2J>/Ighmbp2<nmd-2J> PMID:7749225

Identifier: MP:0004239
Synonyms: abnormal musculus temporalis; abnormal temporal muscle; abnormal temporalis
Parent terms: is a abnormal masticatory muscle morphology
